Organism: Xenopus tropicalis
Source: Alliance of Genome Resources disease annotations
Evidence codes: IEA electronic annotation

Associated genes (1):
- camk2b (calcium/calmodulin dependent protein kinase (CaM kinase) II beta): implicated via orthology, IEA based on CAMK2B (Hsa)

Disease: autosomal dominant intellectual developmental disorder 54
An autosomal dominant intellectual developmental disorder that has material basis in heterozygous mutation in the CAMK2B gene on chromosome 7p13.
Identifier: DOID:0080230
Synonyms: autosomal dominant mental retardation 54; CAMK2B-RELATED CONDITION; INTELLECTUAL DISABILITY, AUTOSOMAL DOMINANT 54; MRD54
Parent terms: is a autosomal dominant intellectual developmental disorder
